# Cystic hygroma

Organism: Homo sapiens
Source: Human Phenotype Ontology gene annotations

A cystic lymphatic lesion of the neck.

Genes with this phenotype in their diseases (57):
- CDC42BPB (CDC42 binding protein kinase beta): Chilton-Okur-Chung neurodevelopmental syndrome (OMIM:619841, 1/14)
- RRAS2 (RAS related 2): Noonan syndrome (ORPHA:648, very frequent)
- RASA2 (RAS p21 protein activator 2): Noonan syndrome (ORPHA:648, very frequent)
- MAGEL2 (MAGE family member L2): Fetal akinesia deformation sequence (ORPHA:994, frequent)
- TMEM216 (transmembrane protein 216): Meckel syndrome 2 (OMIM:603194, 1/8)
- FOXC2 (forkhead box C2): lymphedema-distichiasis syndrome (OMIM:153400, 2/43)
- RAF1 (Raf-1 proto-oncogene, serine/threonine kinase): Noonan syndrome (ORPHA:648, very frequent)
- LAMA5 (laminin subunit alpha 5): bent bone dysplasia syndrome 2 (OMIM:620076, 1/3)
- RAPSN (receptor associated protein of the synapse): Fetal akinesia deformation sequence (ORPHA:994, frequent)
- SLC18A3 (solute carrier family 18 member A3): Fetal akinesia deformation sequence (ORPHA:994, frequent)
- GLDN (gliomedin): Fetal akinesia deformation sequence (ORPHA:994, frequent)
- PTPN11 (protein tyrosine phosphatase non-receptor type 11): Noonan syndrome (ORPHA:648, very frequent); Noonan syndrome 1 (OMIM:163950)
- MRAS (muscle RAS oncogene homolog): Noonan syndrome (ORPHA:648, very frequent)
- MESP2 (mesoderm posterior bHLH transcription factor 2): spondylocostal dysostosis 1, autosomal recessive (OMIM:277300, 1/2)
- SLC26A2 (solute carrier family 26 member 2): Achondrogenesis type 1B (ORPHA:93298, occasional)
- NOTCH3 (notch receptor 3): autosomal recessive cerebral arteriopathy with subcortical infarcts and leukoencephalopathy 1 (OMIM:621295, 1/12)
- CIROZ (ciliated left-right organizer protein containing ZP-N domains): visceral heterotaxy 14 (OMIM:621080, 1/1)
- DOK7 (docking protein 7): Fetal akinesia deformation sequence (ORPHA:994, frequent)
- NRAS (NRAS proto-oncogene, GTPase): Noonan syndrome (ORPHA:648, very frequent)
- BRAF (B-Raf proto-oncogene, serine/threonine kinase): Noonan syndrome (ORPHA:648, very frequent); Noonan syndrome 1 (OMIM:163950)
- BLTP1 (bridge-like lipid transfer protein family member 1): Alkuraya-Kucinskas syndrome (OMIM:617822)
- ALPK3 (alpha kinase 3): cardiomyopathy, familial hypertrophic 27 (OMIM:618052, 3/13)
- PIGS (phosphatidylinositol glycan anchor biosynthesis class S): glycosylphosphatidylinositol biosynthesis defect 18 (OMIM:618143, 1/4)
- ESCO2 (establishment of sister chromatid cohesion N-acetyltransferase 2): Roberts-SC phocomelia syndrome (OMIM:268300)
- KIF21A (kinesin family member 21A): Fetal akinesia deformation sequence (ORPHA:994, frequent)
- MAP2K1 (mitogen-activated protein kinase kinase 1): Noonan syndrome 1 (OMIM:163950)
- DLL3 (delta like canonical Notch ligand 3): spondylocostal dysostosis 1, autosomal recessive (OMIM:277300, 1/2)
- MYOD1 (myogenic differentiation 1): Fetal akinesia deformation sequence (ORPHA:994, frequent); myopathy, congenital, with diaphragmatic defects, respiratory insufficiency, and dysmorphic facies (OMIM:618975, 2/3)
- DONSON (DNA replication fork stabilization factor DONSON): microcephaly-micromelia syndrome (OMIM:251230)
- IFT43 (intraflagellar transport 43): short-rib thoracic dysplasia 18 with polydactyly (OMIM:617866, 1/2)
- CEP55 (centrosomal protein 55): multinucleated neurons-anhydramnios-renal dysplasia-cerebellar hypoplasia-hydranencephaly syndrome (OMIM:236500, 3/3)
- SPRED2 (sprouty related EVH1 domain containing 2): Noonan syndrome (ORPHA:648, very frequent)
- LZTR1 (leucine zipper like post translational regulator 1): Noonan syndrome (ORPHA:648, very frequent); Noonan syndrome 2 (OMIM:605275, 5/9)
- CHRNA1 (cholinergic receptor nicotinic alpha 1 subunit): lethal multiple pterygium syndrome (OMIM:253290)
- CHRNG (cholinergic receptor nicotinic gamma subunit): lethal multiple pterygium syndrome (OMIM:253290)
- TRAF7 (TNF receptor associated factor 7): cardiac, facial, and digital anomalies with developmental delay (OMIM:618164, 2/7)
- MCTP2 (multiple C2 and transmembrane domain containing 2): Distal deletion 15q syndrome (ORPHA:1596, occasional)
- WDR35 (WD repeat domain 35): cranioectodermal dysplasia 2 (OMIM:613610); short-rib thoracic dysplasia 7 with or without polydactyly (OMIM:614091)
- HNRNPK (heterogeneous nuclear ribonucleoprotein K): Neurodevelopmental disorder-craniofacial dysmorphism-cardiac defect-skeletal anomalies syndrome due to a point mutation (ORPHA:453504, occasional); Neurodevelopmental disorder-craniofacial dysmorphism-cardiac defect-skeletal anomalies syndrome due to 9q21.3 microdeletion (ORPHA:352665, occasional)
- TGDS (TDP-glucose 4,6-dehydratase): Catel-Manzke syndrome (OMIM:616145)
- COL2A1 (collagen type II alpha 1 chain): achondrogenesis type II (OMIM:200610)
- RIT1 (Ras like without CAAX 1): Noonan syndrome (ORPHA:648, very frequent)
- ESAM (endothelial cell adhesion molecule): neurodevelopmental disorder with intracranial hemorrhage, seizures, and spasticity (OMIM:620371, 1/1)
- TRIP11 (thyroid hormone receptor interactor 11): Achondrogenesis type 1A (ORPHA:93299, occasional)
- TUBA1A (tubulin alpha 1a): Fetal akinesia deformation sequence (ORPHA:994, frequent)
- FLVCR2 (FLVCR choline and putative heme transporter 2): proliferative vasculopathy and hydranencephaly-hydrocephaly syndrome (OMIM:225790, 1/7)
- FOXF1 (forkhead box F1): alveolar capillary dysplasia with misalignment of pulmonary veins (OMIM:265380, 2/37)
- CHRND (cholinergic receptor nicotinic delta subunit): lethal multiple pterygium syndrome (OMIM:253290)
- KRAS (KRas proto-oncogene, GTPase): Noonan syndrome 3 (OMIM:609942, 1/2); Noonan syndrome (ORPHA:648, very frequent)
- PLXND1 (plexin D1): congenital heart defects, multiple types, 9 (OMIM:620294, 1/4)
- LBR (lamin B receptor): Greenberg dysplasia (OMIM:215140, 2/2)
- SOS2 (SOS Ras/Rho guanine nucleotide exchange factor 2): Noonan syndrome (ORPHA:648, very frequent)
- MUSK (muscle associated receptor tyrosine kinase): Fetal akinesia deformation sequence (ORPHA:994, frequent); fetal akinesia deformation sequence 1 (OMIM:208150, 1/6)
- SOS1 (SOS Ras/Rac guanine nucleotide exchange factor 1): Noonan syndrome (ORPHA:648, very frequent)
- RRAS (RAS related): Noonan syndrome (ORPHA:648, very frequent)
- CBL (Cbl proto-oncogene): Noonan syndrome (ORPHA:648, very frequent)
- NUP88 (nucleoporin 88): Fetal akinesia deformation sequence (ORPHA:994, frequent)

Further genes annotated to more specific terms (2):
FLNA, HYAL2

Identifier: HP:0000476
Synonyms: Cystic hygroma of the neck
Parent terms: is a Abnormal neck morphology
Child terms with annotated genes: Fetal cystic hygroma (2)
